microRNA set: GO0030027 lamellipodium
Species: Mus musculus
Database: miEAA, miRWalk GO mature

microRNAs (38):
- mmu-miR-9-5p
- mmu-miR-340-5p
- mmu-miR-124-3p
- mmu-miR-30e-5p
- mmu-miR-19b-3p
- mmu-miR-145a-5p
- mmu-miR-181a-5p
- mmu-miR-133a-5p
- mmu-miR-190a-5p
- mmu-miR-101a-3p
- mmu-miR-301b-3p
- mmu-miR-324-3p
- mmu-miR-26a-5p
- mmu-miR-15a-5p
- mmu-miR-297a-5p
- mmu-miR-541-5p
- mmu-miR-883a-5p
- mmu-miR-29a-3p
- mmu-miR-22-3p
- mmu-miR-34b-5p
- mmu-let-7b-5p
- mmu-miR-24-3p
- mmu-miR-133a-3p
- mmu-miR-136-5p
- mmu-miR-199a-5p
- mmu-miR-200a-3p
- mmu-miR-425-5p
- mmu-miR-155-5p
- mmu-miR-7b-5p
- mmu-miR-223-3p
- mmu-miR-17-5p
- mmu-miR-125b-5p
- mmu-miR-709
- mmu-mir-29a
- mmu-miR-149-5p
- mmu-miR-758-3p
- mmu-miR-29b-3p
- mmu-miR-362-5p
